# root resorption

Organism: Rattus norvegicus
Source: Rat Genome Database disease ontology annotations
Evidence codes: IEP expression pattern

Resorption in which cementum or dentin is lost from the root of a tooth owing to cementoclastic or osteoclastic activity in conditions such as trauma of occlusion or neoplasms. (Dorland, 27th ed)

Genes annotated directly (2):
- Tnf (tumor necrosis factor): IEP PMID:22372265
- Tnfrsf1a (TNF receptor superfamily member 1A): IEP PMID:22372265

Identifier: DOID:14550
Parent terms: is a tooth resorption
